Organism: Mus musculus
Source: Alliance of Genome Resources disease annotations
Evidence codes: IEA electronic annotation

Associated genes (1):
- Men1 (multiple endocrine neoplasia 1): implicated via orthology, IEA based on MEN1 (Hsa)

Disease: duodenal gastrinoma
Identifier: DOID:7959
Synonyms: duodenal gastrin-producing neuroendocrine tumor; duodenal G-cell gastrin producing tumor; gastrinoma of duodenum; malignant duodenal gastrinoma
Parent terms: is a duodenum cancer; is a small intestine neuroendocrine neoplasm; is a gastrinoma
